Organism: Homo sapiens
Source: Enrichr library DisGeNET
Set type: genes associated with a disease
Resource: https://www.disgenet.org

Genes (151):
ABCA5, ABCC9, ACTB, ACTG1, AFF4, AGA, AIMP1, AIP, ANTXR2, AP1S2, AP3B1, AP4B1, AP4E1, AP4M1, AP4S1, ARID1A, ARID1B, ARID2, ARSB, ARX, ATRX, BAZ1B, BRAF, BSCL2, C12orf57,
CDKN1C, CEP120, CHD4, CLCN4, CLIP2, COL2A1, CTSA, CUL4B, DUOX2, DUOXA2, DYM, EHMT1, ELN, EXT2, EXTL3, FAM120AOS, FAR1, FBXO31, FLNA, FMR1, FOXE1, FTO, FUCA1, GALNS, GJA1,
GLA, GLB1, GNAS, GNE, GNPTAB, GNPTG, GNS, GPC3, GPC4, GPR101, GTF2I, GTF2IRD1, GUSB, H19, H19-ICR, HESX1, HEXB, HGSNAT, HPGD, HRAS, HUWE1, IDS, IDUA, IGF2, INSR,
IYD, KAT6B, KCNH1, KCNJ8, KCNQ1, KCNQ1OT1, KLHL15, KRAS, LAMTOR2, LHX3, LHX4, LIMK1, MAGEL2, MAN2B1, MAP2K1, MAP2K2, MBD5, MCTP2, MED12, MMP14, MMP2, MPL, NAA10, NAGA, NAGLU,
NANS, NEU1, NKX2-1, NKX2-5, NOTCH2, NSD1, OFD1, PAX8, PHF6, PIGA, PIGN, POU1F1, PROP1, PTCH1, PTCH2, PUS3, RBMX, RFC2, RIN2, RPS6KA3, SETBP1, SGSH, SH3PXD2B, SLC17A5, SLC26A4,
SLC35A2, SLC5A5, SLCO2A1, SMARCA4, SMARCB1, SMARCE1, SNX14, SOST, SOX11, STAT3, SUFU, SUMF1, TBCK, TBL2, TCF4, TG, THRA, THRB, TPO, TRHR, TSHB, TSHR, VPS33A, WAC, WDR81,
ZNF148

Gene set: Coarse facial features
